Gene list: Selenium poisoning
Species: Homo sapiens
Database: Enrichr library Rare Diseases GeneRIF ARCHS4 Predictions
Set type: genes associated with a disease
Resource: https://www.ncbi.nlm.nih.gov/gene/about-generif

Genes (200):
CACYBP, HNRNPA1, SMC1A, EIF3D, PAICS, SNRPB, BUB1, NUP50, RPL3, XRCC5, RHOA, XRN2, VRK1, RNASEH2A, TIMCC, HMGB1, FARSB, RBBP7, ACTB, CDC123, NUDT15, EEF1A1, SRM, LBR, SAE1,
ATIC, AK2, EIF6, PFAS, PSME3, HNRNPC, MRPS16, NOB1, WDHD1, UBE2V1, ZAN, AURKB, HMGB2, DENR, APEX1, COPS3, DKC1, EIF3I, PRELID1, LYPLA1, NOLC1, GINS2, PMAIP1, TMA16, PGM2,
HAUS4, RPL29, PSMD11, RPS6, EIF3E, TACC3, RPL27, MRPL12, MSH2, EIF2S1, EIF5A, DDX39A, RRM2, BTF3, SLBP, LDHB, CCT4, PGAM1, MCM5, CENPU, DDX21, SERBP1, POC1A, LMNB1, EIF2S3,
SELE, NPM1, ABCE1, NAA50, NUP153, CTPS1, SNRPA, DTL, MTHFD1, H2AZ1, NDC1, TFDP1, RNF138, RCC2, AHCY, STOML2, UROD, BCCIP, HNRNPD, MYBL2, LCP1, GMNN, HNRNPA2B1, CDCA7, CDCA5,
TXLNG, CCT3, MCM3, IFRD2, MCM7, MRPL37, CCNB1, PCNA, PSMA3, NME2, PTGES3, TAGLN2, RSL1D1, MAD2L1, SLC25A5, MCM2, HNRNPF, SKA3, MRPL16, SNRNP40, CCT8, PRDX3, PPIA, EIF3M, TMPO,
PSMG1, FKBP1A, CDCA7L, ZWINT, BIRC5, GART, CDC20, NCAPD2, RRP1B, RRM1, TALDO1, FANCI, PYGL, BUB1B, RAD54L, PTBP1, BZW1, ADISSP, NPM3, GGCT, STK26, IMPDH2, PA2G4, CENPW, CDC6,
CCT5, BUB3, RPS4X, MIS18A, PARP1, EEF1G, MCM4, SNRPD3, MYBBP1A, PHB1, RAN, RRP9, PRMT1, WDR18, LRR1, NMI, TCF19, HEATR1, FEN1, TK1, EXOSC5, TUBG1, SRPK1, GCA, SUPT16H,
RFC3, C1QBP, YARS1, ILF2, AMD1, RPA1, PARPBP, TFAM, CSE1L, NCAPG2, XRCC6, G3BP1, RCC1, GRWD1, TYMS, PSMA4, HSPD1, WDR77, UNG, RPL18A, DEK, ADSL, PLK4, CCT6A, CCT7
